Curated gene-disease associations, Comparative Toxicogenomics Database
Organism: Homo sapiens
Each line gives the genes, then the name.

ADIPOQ (PMID 11549668); ADIPQTL3 (PMID 11549668) -> ADIPONECTIN, SERUM LEVEL OF, QUANTITATIVE TRAIT LOCUS 3
PIK3R1 (OMIM 615214) -> AGAMMAGLOBULINEMIA 7, AUTOSOMAL RECESSIVE
ATIC (PMID 15114530) -> AICAR Transformylase Inosine Monophosphate Cyclohydrolase Deficiency
ADRB2 (PMID 27400929); OPRM1 (PMID 27400929) -> AIDS Dementia Complex
CD4 (PMID 9546790); TNFRSF8 (PMID 9379333) -> AIDS-Related Opportunistic Infections
BCL2 (PMID 10861090) -> AIDS-related Kaposi sarcoma
DCPS (OMIM 616459) -> AL-RAQAD SYNDROME
GMPPA (OMIM 615510) -> ALACRIMA, ACHALASIA, AND IMPAIRED INTELLECTUAL DEVELOPMENT SYNDROME
LARP7 (OMIM 615071) -> ALAZAMI SYNDROME
TAF6 (OMIM 617126) -> ALAZAMI-YUAN SYNDROME
LRMDA (OMIM 615179) -> ALBINISM, OCULOCUTANEOUS, TYPE VII
ALDH2 (PMID 10627091) -> ALCOHOL SENSITIVITY, ACUTE
DHTKD1 (OMIM 204750) -> ALPHA-AMINOADIPIC AND ALPHA-KETOADIPIC ACIDURIA
COL4A3 (OMIM 301050); COL4A4 (OMIM 301050); COL4A5 (OMIM 301050) -> ALPORT SYNDROME 1, X-LINKED
ADAM10 (OMIM 615590) -> ALZHEIMER DISEASE 18
ODAPH (OMIM 614832) -> AMELOGENESIS IMPERFECTA, HYPOMATURATION TYPE, IIA4
SLC24A4 (OMIM 615887) -> AMELOGENESIS IMPERFECTA, HYPOMATURATION TYPE, IIA5
GPR68 (OMIM 617217) -> AMELOGENESIS IMPERFECTA, HYPOMATURATION TYPE, IIA6
AMBN (OMIM 616270) -> AMELOGENESIS IMPERFECTA, TYPE IF
FAM20A (OMIM 204690) -> AMELOGENESIS IMPERFECTA, TYPE IG
ITGB6 (OMIM 616221) -> AMELOGENESIS IMPERFECTA, TYPE IH
AHSG (OMIM 203650) -> AMR Syndrome
OPTN (OMIM 613435) -> AMYOTROPHIC LATERAL SCLEROSIS 12 WITH OR WITHOUT FRONTOTEMPORAL DEMENTIA
UBQLN2 (OMIM 300857) -> AMYOTROPHIC LATERAL SCLEROSIS 15 WITH OR WITHOUT FRONTOTEMPORAL DEMENTIA
SIGMAR1 (OMIM 614373) -> AMYOTROPHIC LATERAL SCLEROSIS 16, JUVENILE
PFN1 (OMIM 614808) -> AMYOTROPHIC LATERAL SCLEROSIS 18
ERBB4 (OMIM 615515) -> AMYOTROPHIC LATERAL SCLEROSIS 19
HNRNPA1 (OMIM 615426) -> AMYOTROPHIC LATERAL SCLEROSIS 20
TRPM7 (OMIM 105500) -> AMYOTROPHIC LATERAL SCLEROSIS-PARKINSONISM/DEMENTIA COMPLEX 1
CASK (OMIM 300908); G6PD (OMIM 300908) -> ANEMIA, CONGENITAL, NONSPHEROCYTIC HEMOLYTIC, 1
GPI (OMIM 613470) -> ANEMIA, CONGENITAL, NONSPHEROCYTIC HEMOLYTIC, 4
HK1 (OMIM 235700) -> ANEMIA, CONGENITAL, NONSPHEROCYTIC HEMOLYTIC, 5
GSS (OMIM 231900) -> ANEMIA, CONGENITAL, NONSPHEROCYTIC HEMOLYTIC, 6
GATA1 (OMIM 300835) -> ANEMIA, X-LINKED, WITH OR WITHOUT NEUTROPENIA AND/OR PLATELET ABNORMALITIES
XPNPEP2 (OMIM 300909) -> ANGIOEDEMA INDUCED BY ACE INHIBITORS, SUSCEPTIBILITY TO
ITPR2 (OMIM 106190) -> ANHIDROSIS, ISOLATED, WITH NORMAL SWEAT GLANDS
POR (OMIM 201750) -> ANTLEY-BIXLER SYNDROME WITH GENITAL ANOMALIES AND DISORDERED STEROIDOGENESIS
FGFR2 (OMIM 207410); POR (OMIM 207410) -> ANTLEY-BIXLER SYNDROME WITHOUT GENITAL ANOMALIES OR DISORDERED STEROIDOGENESIS
LOX (OMIM 617168) -> AORTIC ANEURYSM, FAMILIAL THORACIC 10
FOXE3 (OMIM 617349) -> AORTIC ANEURYSM, FAMILIAL THORACIC 11, SUSCEPTIBILITY TO
